Organism: Xenopus laevis
Source: Gene Ontology annotations
Aspect: molecular function
Evidence codes: IEA electronic annotation

Genes annotated directly: enables, IEA (32):
st6gal1.L, st8sia6.S, st8sia4.L, st8sia4.S, st6galnac2.S, st3gal4.L, st6gal1.S, abo2.L, st8sia2.L, st3gal1.S, st3gal8.S, st6gal2.S, st8sia3.S, st8sia1.L, st3gal2.S, st8sia3.L, st3gal6.S, st3gal1.L, st8sia5.L, st3gal5.S, st6galnac5.L, st3gal3.S, st6galnac6.S, st3gal6.L, st6gal2.L,
st6galnac3.L, st8sia2.S, st6galnac2.L, st3gal5.L, st3gal8.L, st3gal2.L, abo2.S

GO term: sialyltransferase activity
Catalysis of the transfer of sialic acid to an acceptor molecule, typically the terminal portions of the sialylated glycolipids (gangliosides) or to the N- or O-linked sugar chains of glycoproteins.
Identifier: GO:0008373
Parent terms: is a glycosyltransferase activity
Child terms with annotated genes: alpha-N-acetylgalactosaminide alpha-2,6-sialyltransferase activity (4); alpha-N-acetylneuraminate alpha-2,8-sialyltransferase activity (1); beta-galactoside alpha-2,6-sialyltransferase activity (4); beta-galactoside (CMP) alpha-2,3-sialyltransferase activity (7); N-acetyllactosaminide alpha-2,3-sialyltransferase activity (2); beta-D-galactosyl-(1->3)-N-acetyl-beta-D-galactosaminide alpha-2,3- sialyltransferase activity (7); alpha-N-acetylneuraminyl-2,3-beta-galactosyl-1,3-N-acetyl-galactosaminide 6-alpha-sialyltransferase activity (1); lactosylceramide alpha-2,3-sialyltransferase activity (2)
